Organism: Homo sapiens
Source: DisGeNET, all sources
Class: Disease or Syndrome

Score below 0.1, mostly text-mined (18):
ABO, ALB, CD47, EPO, GAS6, CBLIF, KRT7, MIF, MT3, NOS1, NOS2, PRKAA1, PRKAA2, PRKAB1, STK11, TAL1, SCLY, MIR144

Disease: Acute anaemia
UMLS: C0740985
